# integrin alphaE-beta7 complex

Organism: Sus scrofa
Source: Gene Ontology annotations
Aspect: cellular component
Evidence codes: IEA electronic annotation

An integrin complex that comprises one alphaE subunit and one beta7 subunit.

Genes annotated directly (1):
- ITGAE (integrin subunit alpha E): part of, IEA

Identifier: GO:0034691
Parent terms: is a integrin complex
